# histone modification (GO:0016570)

Organism: Mus musculus
Source: miEAA, GO Annotations indirect mature

microRNAs (68):
mmu-miR-19b-3p, mmu-miR-329-3p, mmu-miR-297c-5p, mmu-miR-541-5p, mmu-miR-214-3p, mmu-miR-183-5p, mmu-miR-128-3p, mmu-miR-425-5p, mmu-miR-665-3p, mmu-miR-5104, mmu-miR-495-3p, mmu-miR-124-3p, mmu-miR-362-3p, mmu-miR-17-5p, mmu-miR-1198-5p, mmu-miR-5099, mmu-miR-201-5p, mmu-miR-132-3p, mmu-miR-15a-5p, mmu-miR-511-3p, mmu-miR-34b-5p, mmu-miR-1264-3p, mmu-miR-466d-5p, mmu-miR-188-5p, mmu-miR-410-3p,
mmu-miR-26a-5p, mmu-miR-30e-5p, mmu-miR-466p-5p, mmu-miR-344e-3p, mmu-miR-297a-5p, mmu-miR-9-5p, mmu-miR-136-5p, mmu-miR-185-5p, mmu-miR-466i-3p, mmu-miR-1192, mmu-miR-301b-3p, mmu-miR-223-3p, mmu-miR-5127, mmu-miR-218-5p, mmu-miR-181a-5p, mmu-miR-150-5p, mmu-miR-466a-5p, mmu-miR-148a-3p, mmu-miR-675-3p, mmu-miR-339-5p, mmu-miR-590-3p, mmu-miR-466e-5p, mmu-miR-1187, mmu-miR-3098-5p, mmu-miR-539-5p,
mmu-miR-297b-5p, mmu-miR-324-3p, mmu-miR-3087-3p, mmu-miR-344d-3p, mmu-miR-3471, mmu-miR-466k, mmu-miR-340-5p, mmu-miR-24-3p, mmu-miR-138-5p, mmu-miR-5101, mmu-miR-669n, mmu-miR-129-5p, mmu-miR-466i-5p, mmu-miR-7b-5p, mmu-miR-92a-3p, mmu-miR-137-3p, mmu-miR-466l-5p, mmu-miR-3065-5p
